PMC5356785 F1
Homo sapiens, Enrichr library PFOCR Pathways 2023

Study: PMC5356785
Set type: genes read from a pathway figure of a published paper
Resource: https://pfocr.wikipathways.org/

Genes (9):
GSK3B, MTOR, PDK1, PTEN, SMAD2, SMAD3, SMAD4, ZEB1, ZEB2
